GOBP_CYTOSOLIC_TRANSPORT
Homo sapiens, MSigDB 2026.2.Hs, GO biological process

cytosolic transport

Exact source: GO:0016482

Members (146):
CES1 KIF5B MAGEL2 TMEM87B SYT4 TPCN2 SORT1 SYT7 MAP2 LRRK2 SNX3 GGA1 RAB6C TMF1 TRAPPC2L RAB6A TMEM50B RAB6B STX5 LEPROT CLTC M6PR VPS26B DENND2A GBF1
STX10 PHETA2 WASH6P VPS35 SNX12 RAB7B ATP9A DCTN1 TRAPPC9 SRSF10 TBC1D10B KIF1A SLC66A2 RHOBTB3 TBC1D10C DOP1A STX16 PPFIA2 BAIAP3 RGP1 EPS15 SNX5 ARFRP1 ANKFY1 KLHL20
STX6 TBC1D5 KIF1C EHD3 TANC2 TRIM27 PREPL VPS53 PIKFYVE RIC1 ARFIP1 USP7 RAB9B WASHC2C PRKN VPS54 SNX2 RBSN DOP1B GOSR1 TMEM50A VTI1B PHETA1 SYS1 VAMP3
CLTCL1 SNX8 SORL1 ARL8B RAB7A LAMP1 GCC2 WASH3P IGF2R TBC1D14 TBC1D10A RAB41 DENND5A HEATR5B MON2 ALDH7A1 KIF1B VPS29 RAB9A RNF126 TRIM46 UBE2O ARL1 VTI1A TBC1D17
TMEM87A SYBU LEPROTL1 WASHC1 TBC1D23 RUFY1 KIF16B VPS13C GAK YKT6 WIPF3 CLN5 CLN3 BET1L VPS26A RAB6D VPS51 VPS13A CORO7 ERC1 EIPR1 SPAG9 WASHC2A EVI5 SGSM2
RAB4B KIF5A SNX1 BLTP3B TRAPPC2B RCSD1 AP4M1 PIP4K2A TRAPPC2 LAPTM5 CCDC91 AP1G1 AP1AR VPS52 RAB14 AP2A1 SNX32 SNX6 HEATR5A TRAPPC10 RAB29
